Organism: Homo sapiens
Source: miEAA, miRTarBase mature

microRNAs (2):
hsa-miR-26b-5p, hsa-miR-335-5p

microRNA set: SCAND2P
